PMC6547541-13059 2019 1713 MOESM2 ESM.xlsx-Betw UP-Unnamed 15
Homo sapiens, Enrichr library Rummagene signatures

Study: PMC6547541
Set type: gene sets mined from supplementary tables of open-access papers
Resource: https://rummagene.com/

Labelled up (148):
- TBL1X (transducin beta like 1 X-linked)
- POLR2E (RNA polymerase II, I and III subunit E)
- NFASC (neurofascin)
- CELF4 (CUGBP Elav-like family member 4)
- PRDM1 (PR/SET domain 1)
- ELOB (elongin B)
- TIMM13 (translocase of inner mitochondrial membrane 13)
- POU2F3 (POU class 2 homeobox 3)
- C8orf44-SGK3 (C8orf44-SGK3 readthrough)
- DDX54 (DEAD-box helicase 54)
- SLC2A3 (solute carrier family 2 member 3)
- SGK3 (serum/glucocorticoid regulated kinase family member 3)
- EZH2 (enhancer of zeste 2 polycomb repressive complex 2 subunit)
- SERPINE2 (serpin family E member 2)
- IRX2 (iroquois homeobox 2)
- CELF3 (CUGBP Elav-like family member 3)
- NCK2 (NCK adaptor protein 2)
- HCN2 (hyperpolarization activated cyclic nucleotide gated potassium and sodium channel 2)
- RIPPLY2 (ripply transcriptional repressor 2)
- FBXL15 (F-box and leucine rich repeat protein 15)
- ZFR2 (zinc finger RNA binding protein 2)
- CAND2 (cullin associated and neddylation dissociated 2 (putative))
- VEGFB (vascular endothelial growth factor B)
- TEAD3 (TEA domain transcription factor 3)
- POLR2I (RNA polymerase II subunit I)
- C1QBP (complement C1q binding protein)
- PSMD4 (proteasome 26S subunit ubiquitin receptor, non-ATPase 4)
- MAPRE3 (microtubule associated protein RP/EB family member 3)
- TMSB4X (thymosin beta 4 X-linked)
- TSPYL2 (TSPY like 2)
- RPL11 (ribosomal protein L11)
- JAM3 (junctional adhesion molecule 3)
- MOB4 (MOB family member 4, phocein)
- LTBP1 (latent transforming growth factor beta binding protein 1)
- F2R (coagulation factor II thrombin receptor)
- TAF9 (TATA-box binding protein associated factor 9)
- MORN4 (MORN repeat containing 4)
- KCNMA1 (potassium calcium-activated channel subfamily M alpha 1)
- NME2P1 (NME2 pseudogene 1)
- RAB26 (RAB26, member RAS oncogene family)
- EGF (epidermal growth factor)
- CTSH (cathepsin H)
- INS (insulin)
- NR0B1 (nuclear receptor subfamily 0 group B member 1)
- HSPA9 (heat shock protein family A (Hsp70) member 9)
- SNTB1 (syntrophin beta 1)
- USP2 (ubiquitin specific peptidase 2)
- RPS14 (ribosomal protein S14)
- RORB (RAR related orphan receptor B)
- PPP4C (protein phosphatase 4 catalytic subunit)
- ZNF414 (zinc finger protein 414)
- TCEAL1 (transcription elongation factor A like 1)
- ZFP36L2 (ZFP36 like 2 zinc finger CCCH-type)
- EXOSC7 (exosome component 7)
- TRIM6 (tripartite motif containing 6)
- RPL26L1 (ribosomal protein L26 like 1)
- PRKG1 (protein kinase cGMP-dependent 1)
- RPS6KA5 (ribosomal protein S6 kinase A5)
- CALR (calreticulin)
- URM1 (ubiquitin related modifier 1)
- TBL1Y (transducin beta like 1 Y-linked)
- LDB2 (LIM domain binding 2)
- ZNF418 (zinc finger protein 418)
- HK2 (hexokinase 2)
- SF3B4 (splicing factor 3b subunit 4)
- RHOD (ras homolog family member D)
- SLIT3 (slit guidance ligand 3)
- TCF7 (transcription factor 7)
- EIF5A (eukaryotic translation initiation factor 5A)
- SNAI2 (snail family transcriptional repressor 2)
- MED19 (mediator complex subunit 19)
- NXPH3 (neurexophilin 3)
- CAV1 (caveolin 1)
- HSF4 (heat shock transcription factor 4)
- DUSP26 (dual specificity phosphatase 26)
- NDUFB11 (NADH:ubiquinone oxidoreductase subunit B11)
- ZNF385A (zinc finger protein 385A)
- COL1A1 (collagen type I alpha 1 chain)
- POMC (proopiomelanocortin)
- TSHZ1 (teashirt zinc finger homeobox 1)
- HNF4G (hepatocyte nuclear factor 4 gamma)
- DDX19B (DEAD-box helicase 19B)
- PEX14 (peroxisomal biogenesis factor 14)
- PCBP3 (poly(rC) binding protein 3)
- RGMA (repulsive guidance molecule BMP co-receptor a)
- NKX2-2 (NK2 homeobox 2)
- RUNX1T1 (RUNX1 partner transcriptional co-repressor 1)
- CNGA3 (cyclic nucleotide gated channel subunit alpha 3)
- DBP (D-box binding PAR bZIP transcription factor)
- CCNQ (cyclin Q)
- CREB3 (cAMP responsive element binding protein 3)
- SLIRP (SRA stem-loop interacting RNA binding protein)
- RPL26 (ribosomal protein L26)
- RPL4 (ribosomal protein L4)
- HAS3 (hyaluronan synthase 3)
- PFN1 (profilin 1)
- NME1-NME2 (NME1-NME2 readthrough)
- DDX1 (DEAD-box helicase 1)
- EAPP (E2F associated phosphoprotein)
- DLL4 (delta like canonical Notch ligand 4)
- EYA2 (EYA transcriptional coactivator and phosphatase 2)
- LARP1 (La ribonucleoprotein 1, translational regulator)
- PSMB5 (proteasome 20S subunit beta 5)
- PAPPA (pappalysin 1)
- GDF15 (growth differentiation factor 15)
- NME2 (NME/NM23 nucleoside diphosphate kinase 2)
- SUSD4 (sushi domain containing 4)
- SSBP3 (single stranded DNA binding protein 3)
- CELF6 (CUGBP Elav-like family member 6)
- CDK5R2 (cyclin dependent kinase 5 regulatory subunit 2)
- RPL31 (ribosomal protein L31)
- KIF1C (kinesin family member 1C)
- MRPL14 (mitochondrial ribosomal protein L14)
- VARS1 (valyl-tRNA synthetase 1)
- PPP1CA (protein phosphatase 1 catalytic subunit alpha)
- CBX2 (chromobox 2)
- FBLN7 (fibulin 7)
- PHF1 (PHD finger protein 1)
- TNFSF13 (TNF superfamily member 13)
- PHB2 (prohibitin 2)
- ATP6V0E1 (ATPase H+ transporting V0 subunit e1)
- PSMC2 (proteasome 26S subunit, ATPase 2)
- PIN1 (peptidylprolyl cis/trans isomerase, NIMA-interacting 1)
- HAX1 (HCLS1 associated protein X-1)
- CIB1 (calcium and integrin binding 1)
- MYT1 (myelin transcription factor 1)
- NANOS1 (nanos C2HC-type zinc finger 1)
- FZD8 (frizzled class receptor 8)
- HGF (hepatocyte growth factor)
- SYT11 (synaptotagmin 11)
- SERINC1 (serine incorporator 1)
- PSME1 (proteasome activator subunit 1)
- HEY1 (hes related family bHLH transcription factor with YRPW motif 1)
- SLC7A7 (solute carrier family 7 member 7)
- EIF5AL1 (eukaryotic translation initiation factor 5A like 1)
- YBX1 (Y-box binding protein 1)
- GEM (GTP binding protein overexpressed in skeletal muscle)
- VWC2L (von Willebrand factor C domain containing 2 like)
- RPS21 (ribosomal protein S21)
- FOXP2 (forkhead box P2)
- CREB3L1 (cAMP responsive element binding protein 3 like 1)
- SLC2A14 (solute carrier family 2 member 14)
- RHCG (Rh family C glycoprotein)
- NUP93 (nucleoporin 93)
- GMNN (geminin DNA replication inhibitor)
- MAPK12 (mitogen-activated protein kinase 12)
- HYAL2 (hyaluronidase 2)
- CPLX1 (complexin 1)
